Transcription factor: WIZ (WIZ zinc finger)
Species: Homo sapiens
Database: ChEA3 tissue library, urinary
Content: genes co-expressed with the factor in samples of this tissue

Co-expressed genes (300):
CHERP, MAP1S, RAVER1, SCAF1, CIC, FBRSL1, SAMD1, PRR12, ZC3H4, MBD3, PRRC2A, STRN4, KMT2B, ZNF282, ARHGDIA, REXO1, SCRIB, PAK4, HCFC1, ZNF512B, TMEM201, FKRP, SBF1, KCTD15, GMEB2,
FASTK, ARHGAP39, NELFB, TCF3, TNRC18, SETD1A, ZNF787, DOT1L, MLLT1, ZNF687, NACC1, MED26, SKI, MAP3K10, TBL3, FBRS, MEPCE, MED25, DYRK1B, RFX1, ADAT3, GATAD2A, P2RY11, ZNF865, IRF2BP1,
LRFN3, ZNF777, DCAF15, CAPN15, E2F1, TRIM28, INTS1, CSK, NDOR1, LRP3, MEGF8, PROB1, RP11-578F21.10, CCAR2, GDF1, AXIN1, BTBD2, CC2D1A, CSNK1G2, MNX1, SMIM45, MEN1, ZNF579, BAG6, GALR2,
EDC3, FNDC8, GTPBP3, MEX3D, GIT1, DNAAF5, TSC22D4, TCAF1P1, ANKRD13B, MAP2K7, BICRA, KHSRP, BRD3, FSCN1P1, XRCC3, UPF1, KIF26A, AMH, TMEM240, ADGRL1, SETD1B, CBX6, FRAT1, RBM10, GSK3A,
AC003002.4, RP11-125H8.1, RPSAP4, PPP6R1, RPS2P48, RPSAP2, ELK2AP, MTA1, PRR7, SART1, SYMPK, TLE3, ABHD17A, NOC2LP2, RPSAP46, RP11-108F13.2, RBM15B, H2AX, DENND4B, BCORL1, GJC2, ZNF316, RP11-254A17.1, ABHD17AP5, EFNA2,
LRRC47, BAK1P2, RP11-289I10.2, RP11-12D5.5, ZBTB12, CPSF1, APC2, AC103564.6, EDC4, ATXN7L3, SNAPC4, GGN, POLRMT, DDX54, FAM53B, EEF1GP5, FBXL19, TUBBP1, STK11, ISL2, FOXO3B, ATP13A2, REPIN1, CASKIN1, PELP1,
TRIM11, RP11-545M17.3, LLGL1, ZNF646, RP11-2C24.5, CCDC166, U2AF2, RP11-454K7.2, RPS2P6, TUBB8P4, FIZ1, ZNF574, RPS26P28, KDM5C, ZBTB17, CTD-2571E19.3, RP11-627K11.1, RP11-778D9.4, GAPDHP2, TUBB8P8, H2AC3P, RCC2P7, INTS5, TPRN, MED24,
AGAP3, HES4, IP6K1, GPSM1, ZDHHC8, TELO2, CTU1, SF3A2, ETF1P1, DUS3L, POLD1, RP11-621H8.2, CEP170B, SPINDOC, RP11-335F8.2, KLC2, TIGD5, DVL1, PKN1, MAPK8IP2, PRRC2B, UPF3AP1, XRCC6P5, BRAT1, PIAS4,
MAML1, RP1-232L24.4, YY1, ENTREP3, ZC3H3, ACTMAP, RP11-134K1.2, CTB-50L17.10, PTBP1, PBX2P1, RP3-347M6.2, PEX6, MLNR, MAZ, RBM42, PHB1P3, RP11-206P5.2, MAPK7, CSNK1D, RP13-582O9.6, RPL27AP5, FAM171A2, ZNF219, FZR1, DHX34,
FKBP4P7, SEC16A, RP11-863N1.4, PPRC1, AJM1, AC118758.1, ZFPM1, SUV39H1, DRD4, CCDC97, OTUD5, ZNF668, DUSP8, ABCD1P3, YTHDF2P1, FMR1, LMNB2, SRF, KAT2A, RPL3P11, TUBBP10, POU5F1P2, BAHCC1, RBM14, SSBP4,
RP3-425P12.4, SRRT, ANKRD11, AKT1S1, RPL5P1, SH2B2, WNK2, INSM1, AP3D1, PIK3R2, KIF7, GRIN3B, PRKCSH, LRRC26, TYK2, ATP13A1, HNRNPUL1, MYCLP2, PHB1P11, RP11-60C6.3, FOXD1, GNL1, RP11-149F8.3, CNOT3, ZNF646P1,
INTS15, PCNX3, RP11-528A10.1, SF1, AC012354.8, CTD-2375G15.1, AC003006.7, NBPF25P, AP002414.1, SUPT5H, BSN, PHB1P18, CICP9, DHX30, RP11-424C20.2, NTN3, RELA, BTF3P4, YAP1P1, IMPDH1P4, ENTR1, LSM14B, ELK1, MRPS16P2, TLNRD1
